Organism: Homo sapiens
Source: Enrichr library Enrichr Users Contributed Lists 2020
Set type: gene lists contributed by users
Resource: https://maayanlab.cloud/Enrichr

Genes (31):
ADM, BHLHE40, BNIP3, BNIP3L, DDIT4, ENO2, ERO1A, F3, GBE1, HILPDA, HK2, INSIG2, KAT6B, KDM3A, LDHA, LOX, MAP2K1, MIMS1, NDRG1, NOL3, P4HA1, PDK1, PFKFB3, PFKFB4, PLOD2,
PPP1R3B, RLF, SLC2A1, SLC2A14, SLC2A3, VLDLR

Gene list: up regulation from 3 GSE
